Transcription factor: TBX6 (T-box transcription factor 6)
Species: Homo sapiens
Database: ChEA3 tissue library, lung
Content: genes co-expressed with the factor in samples of this tissue

Co-expressed genes (300):
EPHA10 PFKFB1 CHEK1 RP5-1068B5.1 RP11-416L21.1 OR7E39P OR7E43P RP11-758N13.3 RPS24P6 KCTD9P4 SLC7A13 RPS24P8 CLDN22 SCN3B CFAP418 SLC9B1 LDHBP1 RP11-244F12.1 PIAS1 BNIPL KCNH6 PRMT8 RPL12P17 RP3-393P12.1 EXPH5
DAPL1 BHMT GARIN2 BTBD18 RP11-52B19.10 QTRT1 RP11-234N17.1 STKLD1 SKP1P1 CYP17A1 SULT2A1 ZNF747 RP11-531F16.3 TTBK2 KCTD9P2 ZNF180 CDKL5 RPL12P10 CMB9-22P13.1 GRIN3B CTRC AP006285.1 AP006285.2 C1orf210 CC2D1A
AC063976.7 NPHS1 CTD-2124B8.2 RP13-383K5.4 FUT1 FAM27D1 ZNF764 MTCO3P21 PDCD7 FLJ42102 MGC2752 RP11-791G16.2 MED31 RP11-346D6.4 SPDYE9 TSLIG2 ZBTB8B SPDYE11 NUDT17 G6PC2 GS1-309P15.4 CAPNS2 COG1 NDUFS6 ZNF548
ZNF630 AC129778.2 CYP8B1 SNRPFP1 NELFA RP11-234A1.1 SMIM31 RP11-486A14.1 RPL31P12 NCCRP1 ZNF791 ETFA RP11-341N2.5 AIRE RP11-358L22.2 SPDYE10 PPATP1 RP11-805L22.2 POLM GSTM1 ZNF521 CDH7 PGBD1 RP11-90H3.1 APTX
RP11-864N7.2 ZNF90 SPATA1 TFAP4 ELMOD1 MCM8 TLCD5 RP11-362F19.2 RPL34P31 CYP3A43 IHO1 CTD-2651B20.5 SFMBT1 AC005176.2 TOR1A ZNF90P1 IFT22 EI24 RP1-283E3.4 RAD1 SLC13A5 RP11-941H19.2 PDHX CXorf38 CYP4F8
CNPY4 AL353898.1 GRM6 PRKAR2A HSPBAP1 NDUFB5 CFAP299 SEPTIN9 GTF2IP11 LNPK GPN2 RP11-58E21.1 RSPH3 ZNF549 SPC25 KCTD18 RP4-701O16.5 WDR5B ZNRF1 RP11-157L3.11 RPL10P5 ZNF844 FLT3LG ALG1L9P GTF2IP1
TMEM220 ZNF154 DHODH ZNF613 RP11-730A19.5 MILR1 SLC30A4 NSMCE1 BBIP1 FBXO16 TERF1 PRDM7 TRPM3 AF111168.1 DBR1 TBC1D27P NSUN3 PCDHB11 ATAD5 CHST12 ALDH16A1 ATF7IP2 AC026248.1 LY6G5B PKNOX1
SLC24A5 SLC19A4P SYCE1L ZNF321P ATP1A4 RABEP2 ING1 NISCH PDCD6IPP2 RASL10B ZDHHC4 STK16 MS4A10 AP000275.65 ZNF738 SNX29P2 TRPM1 ISLR2 HSPA4L METTL2B NDUFA7 MYOZ3 CTB-50L17.14 ZNF2 DGKA
HNRNPA3P5 EIF2S2P4 PPIL3 ZNF430 KIR3DX1 RP11-198M15.1 TTLL2 CFAP97D1 FRMPD1 SLC12A3 MXD4 HOATZ FITM2 PCF11 RPL31P2 RETREG2 RBM43 SLC52A1 ZIK1P1 TLCD3B GALNT17 RP11-461G12.2 SLC35D1 PDE7B SPSB4
SAG PIPSL MSS51 ABCG5 ZNF99 PCSK7 ZNF470 RP11-691N7.6 RNF212 GPAM TRHDE RP11-1016B18.1 UNC45B ART3 RP11-568K15.1 FCF1P2 RP11-231P20.2 PCDHGA6 PMPCA SLC15A1 EFCAB11 RAD52 OR7D2 FN3K LRWD1
MOCS3 PSME3 CYP1A2 WRAP73 STAC2 STYX TMEM213 SLC13A4 ZIM3 QPCTL ZNF383 CACNG8 RP11-248J23.5 LTB4R2 SLC36A2 RP11-455G16.1 EBPL ZNF576 FBXO43 MSRB2 B3GAT2 OTUB1 CYB5R2 PLA2G2C RFX4
NSUN4 CACNG3 TSEN2 FRG2 CCDC163 CCDC107 RPS25 ANKLE2 DYDC1 TRIM68 PIPOX ZNF567 HAUS8 RP11-3D23.1 CABYR PMCHL1 VSTM2A SLC36A3 TCEA2 UBXN11 MAGED1 UBTFL9 FNBP1P1 RAD9B RPL6P27
